Organism: Homo sapiens
Source: MSigDB C2, Enrichment Map gene sets

Genes (12):
WASF2 ACTA1 ABI2 PSMA7 NCK1 RAC1 NCKAP1 WASF1 NTRK1 WASL WASF3 PIR

Pathway: BIOCARTA_ACTINY_PATHWAY
